HIF1A 21447827 CHIPSEQ MCF7 HUMAN
Homo sapiens, ChEA3, literature ChIP-seq library

Content: genes bound by the factor in one published ChIP-seq study

Putative targets (294):
PFKL, TSC22D2, ERRFI1, TRIOBP, RUNX1, SLC31A1, BHLHE40, ALDOC, CCN6, PKM, ITFG2, TRAM2, TMEM45A, RASEF, KDM3A, ALOXE3, S100A10, SPAG4, MAF, RAPGEF6, ACOT6, EGLN3, PKP2, MAPK6, NAV1,
TNS1, CAV1, FOXO1, N4BP3, ZNF572, BACE2, ADM, SCARB1, CCN4, ANKRD37, PPP2R1A, EGFR, SLC6A19, MICALL2, BZW1, P4HA1, DDIT4, AKAP12, NAMPT, DNAJB6, TRIM33, PFKFB3, AGPAT5, MYL4, RIT1,
WDR89, DAB2IP, KDM5B, CHD2, PC, DNASE1, SCYL1, RAP1GAP2, TRIM37, FAM110C, KDM4C, GRB10, TPD52, BHLHE41, KCNMA1, NECTIN4, SAP30, SERTAD2, CRKL, CITED2, SCD, BLCAP, SLC67A1-AS, UBE2E1, SRSF3,
SLA, DPT, RAD51B, DAAM1, WDR54, PARD6B, RDH11, UPK1B, GPR37L1, KRT80, GJA1, KDM4B, LEKR1, PPP1R21, NCOA3, PNMA2, FOS, RAI14, VDAC1, DAZL, ITGA5, KLF10, IRX1, RNF126, ELF3,
MTFP1, PNPO, PFKFB4, NARF, FBXW7, HILPDA, GPI, KMT2E, DHCR7, GUK1, MDGA2, CGA, POU2F1, TLE1, UNKL, UTRN, PDK1, GAPDH, FBL, MRPS18A, SOS1, EVX1, LDHA, ELL2, EVL,
P4HA2, GPR135, BUD23, NCOA5, WSB1, WDR5B, ZFAT, VKORC1, DARS1, PGAM1, PFDN4, COX20, MRPL14, NOP53, INHA, PRDM1, NCOR2, PPP1R13L, SLC2A1, CLDN14, PLOD2, CUX1, KCTD15, NR4A2, GOLGA1,
LRP1, NOL3, ARID1B, MAX, NTHL1, FAM13A, UBA6, ZNF19, DHRS13, PSMD6, STC2, AHNAK, CLIC6, DNM2, IGFBP3, AKAP10, ALKBH5, CCNG2, DAPK2, QSOX1, DENND1A, SNAPC3, KRT19, INSIG2, HTR5A,
GTF2IRD2B, UBC, SMC2, DSP, MAP1LC3B, UBE2V2, SLC35E1, MPI, SLC28A1, ZNF395, MBTPS1, ZNF331, FBXO42, NUP58, MAML1, ZC3HAV1L, ZNF407, SLC2A3, MIF, SPRY1, CLN5, SLC37A3, FNTB, VGLL4, INHBA,
HDHD5, OXSM, SLC8A3, DYNLL1, MARCHF10, DYRK1B, LPIN3, ANGPTL4, GDF15, SNAPC1, P2RY2, ATP9A, MGAT5, POFUT4, C1D, PPP1CB, ALDOA, PFKP, GSE1, AKR1E2, RNF19A, BCL2L2, BCCIP, RAB6A, ZSWIM4,
ANO6, SEC61G, HEY1, PARN, TMEM88, ZFP36L1, HACL2, MTCH2, SEMA4B, PPP1R3C, PXDN, VRK1, TMEM45B, NDRG1, MAFK, ARRDC3, NFKB2, RSBN1, TMEM18, HK2, ANKZF1, FRMD8, SIAH2, S100P, DYNC2I1,
CDC73, EMP3, PDGFB, GADD45B, RBPJ, CTDSP1, LOXL2, NT5DC1, SLC38A2, SUMF1, PPM1D, DDX50, TFRC, KLRF1, LONP1, KLHDC4, ST8SIA6, ENO1, SNX32, PNRC1, JMJD6, TFF1, CYP1B1, RASSF7, BMP4,
TPCN2, BCAS4, CLK3, RAN, CA9, OXSR1, PTPRN, PPP1R14B, CCNL1, TM2D3, PTPRB, OTUD7B, NUP210, LINC02912, TMEM94, SLC9A9, PTPRM, FEM1C, GBE1
